Organism: Rattus norvegicus
Source: Rat Genome Database disease ontology annotations
Evidence codes: ISO sequence orthology

Genes annotated directly (1):
- Tmem70 (transmembrane protein 70): ISO from ClinVar PMID:18953340

Further genes annotated to more specific terms (9):
- Atp5f1a (ATP synthase F1 subunit alpha)
- mt-Nd5 (NADH dehydrogenase 5, mitochondrial)
- Atp5f1d (ATP synthase F1 subunit delta)
- Atp6v0a4 (ATPase H+ transporting V0 subunit a4)
- Atp5mk (ATP synthase membrane subunit K)
- Atpaf2
- Atp5po (ATP synthase peripheral stalk subunit OSCP)
- mt-Atp6
- Atp5f1e (ATP synthase F1 subunit epsilon)

Disease: mitochondrial complex V (ATP synthase) deficiency
A mitochondrial metabolism disease characterized by impaired function of one or more of the proteins making up the mitochondrial proton-transporting ATP synthase complex.
Identifier: DOID:0111143
Parent terms: is a mitochondrial metabolism disease
Child terms with annotated genes: mitochondrial complex V (ATP synthase) deficiency nuclear type 1 (1); mitochondrial complex V (ATP synthase) deficiency nuclear type 2 (1); mitochondrial complex V (ATP synthase) deficiency nuclear type 3 (2); mitochondrial complex V (ATP synthase) deficiency nuclear type 4 (1); mitochondrial complex V (ATP synthase) deficiency nuclear type 5 (2); mitochondrial complex V (ATP synthase) deficiency nuclear type 7 (1); mitochondrial complex V (ATP synthase) deficiency mitochondrial type 1 (1); mitochondrial complex V (ATP synthase) deficiency nuclear type 6 (1)
